ZNF763 (zinc finger protein 763)
Homo sapiens, ChEA3 tissue library, skin

Content: genes co-expressed with the factor in samples of this tissue

Co-expressed genes (300):
RPL31P13, IFNWP2, HMGN2P38, OR1H1P, RP11-205A8.3, AC000077.2, AC104651.2, RP11-270B14.1, RP11-235E17.5, LINC01556, RP11-643N23.2, OR7E109P, APIP, OR1J2, RP11-25C15.1, ATAD3C, CAMK2A, RP11-196I18.3, RP11-570L14.1, MIXL1, RP4-614C10.3, RP11-820K3.3, Z97634.3, ERN2, RBFOX3,
LDHBP1, SCYL3, RP5-891H21.5, FBXO43, AC092933.4, RP11-368N21.1, AC006509.7, CABP4, AC006499.1, APOBEC3D, AC111200.2, RP11-34P1.2, ANKS1B, TMEM105, INGX, ATP5F1EP2, AC012065.5, SWSAP1, IFI27L2, SLC22A9, RP1-128O3.6, CCDC159, CTD-2528L19.3, RSPH10B2, SIGLEC11,
MOG, PGA5, RP11-492D6.3, CH17-184J24.1, RP11-515E23.1, RP11-32B5.2, PRAM1, FCRL2, LRMDA, RP11-63K6.4, LRRC37A7P, SMIM31, FAM177A1, RAB13, AL354828.2, RP11-169L17.5, E2F3P2, AC012493.1, LRRC69, CTC-454I21.3, NEUROD2, AC068657.2, HSP90AB2P, RP11-730A19.5, SLC26A10P,
RP13-198D9.4, EPHA10, RBM22P2, UBE2Q2P2, PSMD10P2, FLJ42102, RP13-130D24.1, AC108938.5, CTD-2521M24.4, ZNF835, RP11-217O12.1, MROH7-TTC4, BRS3, CDH17, CELA2A, F7, XKR5, NDUFA5P9, SDHDP1, RP11-874G11.1, SULT1C4, CH17-60O17.11, IGHVII-44-2D, FAM9B, RP11-333E13.4,
GJD2, CATSPERG, HMGN2P4, RHBG, MRPS21P9, OR7E46P, RP11-231P20.2, DNAJC22, SLC30A2, LYRM2, RP5-961K14.2, STKLD1, AP004289.1, BNIP3P37, AMD1P4, AC007365.4, MAST1, AC069542.1, OR6K1P, LRRC10, GPR26, ZNF266, AC005086.2, COX6B1P3, WDR97,
MARCKSL1P2, AC073657.1, GUSBP3, SMARCE1P3, RP3-461P17.6, DMBX1, SULT1A2, SHH, PHF11, PHB1P19, GAPDHP66, TRIM73, ZNF563, AL645728.1, RP11-448N11.2, TMCO2, AC093826.1, DYDC1, RPSAP18, MKRN3, ITGAD, RP11-310N16.1, LDHAL6A, C1orf167, CH17-125A10.1,
IL10RB, MYT1L, SEC14L1P1, CYP3A43, RP11-326C3.16, RP11-791G16.2, TTC16, CELP, LRRC2, CBX1P1, ATP1A4, EEF1A1P25, TMEM266, SLC52A1, SETP3, RPSAP26, TNFSF13B, RP5-1174J21.1, MRPS18C, RPL26L1, RP11-551L14.4, AAMDC, IFT25, KCNG4, CTC-543D15.1,
ZNF586, CH17-8C20.5, LRRD1, RBMY2FP, EYA1, EEF1A1P2, RP11-288E14.2, TENT5C, RP11-571E6.4, USP29, C3orf70, SNRNP27, VTI1BP3, RPL23AP87, FTLP10, BDH2, PDZD7, TVP23C, TMIGD2, SLC36A2, RPS26P3, ZNF90P3, FMO9P, RP11-322A17.1, AOC4P,
AC000367.1, C5AR1, NAIF1, RP11-74M13.4, ATXN2, EEA1, IARS2P1, RP11-571F15.3, RP11-677O4.5, CLVS1, IGHD2OR15-2A, IGHD2OR15-2B, AC010518.3, RP11-395E19.5, RP11-586K12.5, AC005042.1, AC006499.9, AC008622.1, AC009121.1, AC011380.1, AC012363.1, AC016734.1, AC018902.1, AC022210.1, AC026449.1,
AC055866.1, AC063956.1, AC063956.2, AC069499.1, AC073130.2, AC104581.1, AC105009.1, AL138751.1, AL158839.1, AL162426.1, AL356135.1, AP001888.1, CH17-184J24.2, CH17-184J24.3, CH17-184J24.4, CH17-220P3.1, CH17-220P3.2, CH17-220P3.3, CR759815.1, CR847794.1, CT476828.15, CT476828.7, CT476828.8, GU182339.6, GU182343.5,
GU182351.11, GU182354.3, GU182354.5, GU182358.3, IGHD1-1, IGHD1-14, IGHD1-20, IGHD1-26, IGHD1-7, IGHD1OR15-1A, IGHD1OR15-1B, IGHD2-21, IGHD4-11, IGHD4-17, IGHD4-23, IGHD4-4, IGHD4OR15-4A, IGHD4OR15-4B, IGHD5-12, IGHD5-18, IGHD5-24, IGHD5-5, IGHD5OR15-5A, IGHD5OR15-5B, IGHD6-13,
IGHD6-19, IGHD6-25, IGHD6-6, IGHD7-27, IGHV1OR16-2, IGHVIII-22-2, REXO1L10P, RP1-66C13.2, RP11-145M9.2, RP11-147B8.3, RP11-157B13.10, RP11-23E10.5, RP11-324E6.8, RP11-32B5.4, RP11-483E23.12, RP11-536P16.11, RP6-166C19.17, RP6-166C19.18, RP6-166C19.20, RP6-166C19.23, SPDYE13, TRBD1, TRDD1, TRDD2, TRDD3
